Set: HP_ABNORMAL_CIRCULATING_B_TYPE_NATRIURETIC_PEPTIDE_CONCENTRATION
Species: Homo sapiens
Database: MSigDB 2026.2.Hs, Human Phenotype Ontology
Description: Abnormal circulating B-type natriuretic peptide concentration. A deviation from the normal circulating concentration of B-type natriuretic peptide (BNP). [PMID:22145138]
Exact source: HP:0031138

Members (13):
BAG5, CAPNS1, CORIN, GAA, HADHB, LMNA, MYZAP, NRAP, PSMB9, RASA1, SDHD, TNNT2, TTR
